Phenotype: Abnormal pyramidal tract morphology
Species: Homo sapiens
Database: Human Phenotype Ontology gene annotations
Description: Any structural abnormality of the pyramidal tract, whose chief element, the corticospinal tract, is the only direct connection between the brain and the spinal cord. In addition to the corticospinal tract, the pyramidal system includes the corticobulbar, corticomesencephalic, and corticopontine tracts.
Identifier: HP:0002062
Synonyms: Abnormality of the pyramidal tracts; Morphological abnormality of the pyramidal tract
Parent terms: is a Morphological central nervous system abnormality
Child terms with annotated genes: Abnormal corticospinal tract morphology (50); Aplasia/Hypoplasia of the pyramidal tract (2)

Genes with this phenotype in their diseases (20):
- FXN (frataxin): Friedreich ataxia 2 (OMIM:601992)
- SLC19A3 (solute carrier family 19 member 3): biotin-responsive basal ganglia disease (OMIM:607483)
- PLA2G6 (phospholipase A2 group VI): neurodegeneration with brain iron accumulation 2A (OMIM:256600)
- GALC (galactosylceramidase): Adult Krabbe disease (ORPHA:206448, occasional)
- L2HGDH (L-2-hydroxyglutarate dehydrogenase): L-2-hydroxyglutaric aciduria (OMIM:236792)
- DPYS (dihydropyrimidinase): dihydropyrimidinuria (OMIM:222748)
- KCNC3 (potassium voltage-gated channel subfamily C member 3): spinocerebellar ataxia type 13 (OMIM:605259)
- GAN (gigaxonin): giant axonal neuropathy 1 (OMIM:256850)
- MAPT (microtubule associated protein tau): progressive supranuclear palsy-parkinsonism syndrome (OMIM:260540)
- ATXN8 (ataxin 8): spinocerebellar ataxia type 8 (OMIM:608768)
- ATXN10 (ataxin 10): spinocerebellar ataxia type 10 (OMIM:603516)
- CTC1 (CST telomere replication complex component 1): cerebroretinal microangiopathy with calcifications and cysts 1 (OMIM:612199)
- PRNP (prion protein (Kanno blood group)): Gerstmann-Straussler-Scheinker syndrome (ORPHA:356, frequent)
- AIFM1 (apoptosis inducing factor mitochondria associated 1): Leukoencephalopathy-spondyloepimetaphyseal dysplasia syndrome (ORPHA:83629, frequent)
- SLC6A3 (solute carrier family 6 member 3): classic dopamine transporter deficiency syndrome (OMIM:613135)
- VAPB (VAMP associated protein B and C): amyotrophic lateral sclerosis type 8 (OMIM:608627)
- SLC2A1 (solute carrier family 2 member 1): dystonia 9 (OMIM:601042)
- TREX1 (three prime repair exonuclease 1): Aicardi-Goutieres syndrome 1 (OMIM:225750)
- PRKRA (protein activator of interferon induced protein kinase EIF2AK2): dystonia 16 (OMIM:612067)
- ATXN8OS (ATXN8 opposite strand lncRNA): spinocerebellar ataxia type 8 (OMIM:608768)

Further genes annotated to more specific terms (51):
- ABCD1 (ATP binding cassette subfamily D member 1)
- ALS2 (alsin Rho guanine nucleotide exchange factor ALS2)
- ATL1 (atlastin GTPase 1)
- ATP1A2 (ATPase Na+/K+ transporting subunit alpha 2)
- BAZ1B (bromodomain adjacent to zinc finger domain 1B)
- BUD23 (BUD23 rRNA methyltransferase and ribosome maturation factor)
- CHCHD10 (coiled-coil-helix-coiled-coil-helix domain containing 10)
- CLIP2 (CAP-Gly domain containing linker protein 2)
- CPT1C (carnitine palmitoyltransferase 1C)
- DCC (DCC netrin 1 receptor)
- DCTN1 (dynactin subunit 1)
- DNAJC30 (DnaJ heat shock protein family (Hsp40) member C30)
- DNAL4 (dynein axonemal light chain 4)
- EIF4H (eukaryotic translation initiation factor 4H)
- ELN (elastin)
- FKBP6 (FKBP prolyl isomerase family member 6 (inactive))
- FKTN (fukutin)
- FUS (FUS DNA/RNA binding protein)
- GTF2I (general transcription factor IIi)
- GTF2IRD1 (GTF2I repeat domain containing 1)
- GTF2IRD2 (GTF2I repeat domain containing 2)
- KPNA3 (karyopherin subunit alpha 3)
- L1CAM (L1 cell adhesion molecule)
- LIMK1 (LIM domain kinase 1)
- METTL27 (methyltransferase like 27)
- MT-ATP6 (mitochondrially encoded ATP synthase 6)
- NCF1 (neutrophil cytosolic factor 1)
- NEFH (neurofilament heavy chain)
- NIPA1 (NIPA magnesium transporter 1)
- NTN1 (netrin 1)
- PDHB (pyruvate dehydrogenase E1 subunit beta)
- PLP1 (proteolipid protein 1)
- PRPH (peripherin)
- RAD51 (RAD51 recombinase)
- RFC2 (replication factor C subunit 2)
- RTN2 (reticulon 2)
- SLC33A1 (solute carrier family 33 member 1)
- SOD1 (superoxide dismutase 1)
- SPAST (spastin)
- SPG11 (SPG11 vesicle trafficking associated, spatacsin)
- SPG7 (SPG7 matrix AAA peptidase subunit, paraplegin)
- SQSTM1 (sequestosome 1)
- STX1A (syntaxin 1A)
- TARDBP (TAR DNA binding protein)
- TBK1 (TANK binding kinase 1)
- TBL2 (transducin beta like 2)
- TMEM270 (transmembrane protein 270)
- UBAP1 (ubiquitin associated protein 1)
- VCP (valosin containing protein)
- VPS37D (VPS37D subunit of ESCRT-I)
- WASHC5 (WASH complex subunit 5)
